Organism: Homo sapiens
Source: Enrichr library Rummagene signatures
Set type: gene sets mined from supplementary tables of open-access papers
Resource: https://rummagene.com/

Labelled down (26):
NEUROD1, NFKBIB, NOTCH3, OVOL1, PBX1, PIM1, RBM14, RBM14-RBM4, SLC12A7, SMARCB1, TADA3, TCF3, TGIF2, TICAM1, TRADD, TRIM26, TRIM31, TRIM32, TRPV4, UBAP2, USP16, WWC1, XRCC6, YWHAQ, ZBED6,
ZC3H12A

Gene list: PMC6547541-13059 2019 1713 MOESM2 ESM.xlsx-Betw DN-Unnamed 82
Study: PMC6547541
